inferior olivary complex, right
Homo sapiens, Harmonizome dataset Allen Brain Atlas Adult Human Brain Tissue Gene Expression Profiles

Set type: tissue
Association: gene-tissue associations by differential expression of gene across tissues
Measurement: gene expression by microarray

High expression (1641):
OVOS1P, CCER2, AQP11, MLPH, VSTM2B, PLAAT1, MICAL1, PDGFB, CARD10, PRSS47P, SLX9, RIT2, KLHL14, KCNG1, SEMA4F, LGI2, ABTB2, PPP1R18, NIPSNAP3A, SYK, HOXB2, RIMS4, RAP1GDS1, DOK1, GJD2,
C1QL1, CRH, RRS1, PDLIM1, HOXD1, TES, MTPN, HEBP1, PGM1, HOXD3, SCN3A, CD302, STBD1, USP53, YWHAQ, PHYHIPL, EEA1, RPS6KA6, RUNX2, ASB9, LRRC39, EFCAB14, TDRG1, NAT1, TOX2,
FAM20C, LAMA3, FBXL7, CCDC85A, SVIL, URB1, UNC5B, TPD52L1, CALB1, PEPD, GPR139, FHOD1, IMMP2L, RENBP, SEL1L2, ASTN2, GSDME, TSPAN12, GPR26, GPR158, C1orf21, HOXB4, FOXP4, HPGD, TAGLN2,
CPXM2, YAP1, PTPRH, CDKN2A, PIP5K1B, POU4F1, EYA4, DES, LINC02249, NTN3, LRRC3B, KCNA6, ARL9, TTF2, FOXF1, CNIH3, EFHD2, HAMP, DOK5, CREB3L3, BIRC7, TRPC3, ENTPD1, ATP6V0A4, RBM20,
MYOF, XPO5, SLX9P1, TMEM70, PIRT, PLA1A, CACHD1, CA5A, UST, RGS17, PARD6G, CDK2, ASAP2, FAM120A, GPR88, ASIC2, SLC16A3, CASP10, PLCXD2, PHACTR2, FOXP2, CHST9, KIF26B, NTRK3, UGT3A1,
ST6GAL1, SPG21, AFAP1, FAM204A, KY, TCL1A, DNM1P46, EPHA8, KCNH2, FHIP2B, PTK7, SELENON, LINC01260, GPRC5D, GRIN3A, DPM2, CHRNA1, TRPM4, PNP, FAM184B, ACSL1, PRR5, SULF2, CORO1B, MPPED2,
ZMYND15, ZNF688, ENTREP1, EPHB2, CALB2, ARHGAP42, NEK6, LYL1, GALNT10, TSPAN11, ADAMTS9, LINC02907, CMTM2, TUBA1C, FOXE3, SLC7A5, PROX2, PARVB, ABHD16B, SIGLEC17P, NUDT5, CCDC9B, RGS9BP, IER2, COMTD1,
KRTAP20-3, RXRA, MDFIC, SYNPO2L, LINC01233, KCNK15, TMEM182, OC90, CHRNA5, TRMT13, RP9P, BACH1, S100A11, SLC25A29, CATSPERT, NEUROG3, FRMD5, TRIM16, PLA2G4D, IGSF3, ENPP7, SLC11A1, PLSCR5, HPGDS, OR1K1,
LINC00205, NCCRP1, HRH4, ADRA1A, DHX34, SIPA1, STXBP6, LRRC10, MTSS2, DEF6, RIN3, RASGEF1B, TMPRSS11E, SPN, SYCE3, SUOX, ECEL1, RGS19, DAB2, IL3RA, EDN1, SLC29A3, TMEM86A, FKBP14, STARD8,
CNOT10, CFAP97D1, BIN3-IT1, ITPR3, PTP4A3, NPTX1, MTX2, LOC100288560, MARCHF11, BLTP1, LOC284912, ADAM19, SCGB1D1, TSPY1, PAPPA, MAGEA6, TTC38, PLEKHG2, PRXL2C, HOXD8, OSM, CACTIN, FOXL2, IRAK1, FOXQ1,
SLED1, GRB10, BRI3, SERTAD1, ADAM6, KCNB2, HOXA11, FGF7P3, USHBP1, CENPE, PRR23A, PSKH2, KCNN2, IL31, TDRD10, LRATD2, RORC, FLJ45482, OR13C4, KLF2, ADCY4, EBI3, ZNF467, ROBO4, LOC401176,
OR13H1, RPS6KA3, GRB14, CYP26C1, LOC283701, OSR2, IL10RA, GUCY2GP, HTRA2, TIPE3, GRM3, KLK15, ATOSB, ENG, NALF1, PMAIP1, ALX1, PNKP, SNAI3, PRR5-ARHGAP8, KNCN, DDX11L2, FANCF, ADORA3, ITGAD,
CTSB, ITGB7, CLDN6, KCNK5, GAFA1, ZSWIM4, DBX1, RMC1, ATP10A, ZNF324B, SOX17, OPTN, FGF6, IGSF9, CD248, INPP5D, COL14A1, ACER1, KCNMB1, CDK15, SYT4, NAA35, FOXI1, HSD17B14, PCSK5,
ST8SIA6, CYP3A4, RASL10B, LINC01126, FOXA2, TTYH3, NAPSA, LILRP2, PRMT8, HSPB1, MROH6, MSN, SEC61A2, MIR646HG, CGB5, CYP4A11, P3H2, PTPN6, ADRA1D, FNDC3B, SLC6A17, TLN1, TNIP2, PLCB3, CRNN,
SSC4D, ID1, KLF16, OR5K3, BEST2, FRMPD3, HLA-DRB3, RNASE4, SRC, IL1R1, RIPK2, PSG7, FUT7, ANKRD27, PRX, DENND11, DKFZP434A062, FUT8-AS1, CACNA1E, ZDHHC12, HLA-DQA2, DBT, CXCL12, ZNF646, GAB3,
PARD6G-AS1, ARHGAP30, ABCB1, LRRC4C, TRNP1, IL18BP, MYCN, RPL13AP17, SASH3, LOC100129434, ACSM2A, SIGLEC14, MAPK4, RB1, EDN3, SYNPR, SAMD9, OR6K2, ST6GALNAC1, TEDC2, PRMT6, CAVIN2, SPRR1B, MYO7A, ZFP36,
FGR, CCM2L, GP1BA, TAS1R1, SLFN5, SERPINB1, CH25H, DIRC1, CLEC12A, WNK2, C19orf38, TINCR, MYLK2, A2M, GPR3, CCRL2, NIBAN2, PRR22, CBLC, MLKL, ARRB1, ESAM, SNAP29, NUCB1, CHMP4C,
PLBD2, LOC100507530, LINC02076, STYXL2, SLFN12, LGALS9C, SLC67A1, AFF1, LOC388849, CYP24A1, SNTG2, ATP11A, CCDC166, CLDN7, DYNC1I2, C8orf74, YBX2, NGF, KRTAP5-4, SHKBP1, MAP2K6, MAP3K19, RXFP3, IGF2-AS, SSX5,
OR2B2, SCARB1, LRP5, MXRA7, CLEC1A, COL6A6, LOC100130938, AJAP1, MAFK, USP41P, SBSPON, RUNX3, GALT, TMEM150C, PTGDR2, LHX3, DUX4L3, TRAF6, POLR1G, LINC01098, ELANE, ECHDC3, SPMIP4, FKBP9, HM13,
OR1J4, MGMT, SKAP1, HSPA12B, SERPINE1, HLA-DRB4, MYEOV, IMPG1, RGS13, LCE4A, HOXA4, GIMAP4, BMP3, TIMM50, CCDC178, DEFB128, VEGFB, CD2, TNFAIP2, NOS3, LIMS2, FHIT, ADRB3, ISX, PNPLA1,
SPRY4, LOC440292, KANK3, ZNF668, TAAR2, OSGIN1, SLCO2B1, TRIP10, MFSD2A, SLC52A3, OR10G8, EXT1, CD99, ANGPT4, PPP1R11, TMUB1, HSPB6, C19orf25, CYP3A7, GPD1, LGALS9, WAS, SLC17A6, HAGLR, IL12RB1,
ZC3HAV1, LINC00482, TMEM223, NPRL3, ACCSL, HCG22, NFATC4, G6PC1, C1orf210, SORCS2, CRLF2, ARRDC1-AS1, CCL5, MIOX, PCDHB19P, SHE, TLR2, IL20RB, CHRM4, SOX18, LINC00997, FGGY, OLFML3, NCKAP1L, POU2F3,
GSDMD, SH3TC1, CYSLTR1, CNTNAP4, LMCD1, LYSET, PPP1R13L, AKAP1, IDO1, H2AC6, GHDC, IER3, JCAD, MGC34800, THAP8, PROS1, LILRB2, CLCN7, NKG7, TEKT4P2, HUS1B, PRPH, AADACL3, LINC02693, MRPL11,
ZC3H7B, SCN4A, CARMN, TLX2, TENM3, SYVN1, FCN1, COXFA4L2, APCS, NEFL, LCNL1, ARTN, CACNA1G, NCF1, DPP6, GNG5, ARHGEF3, TM9SF1, PIGQ, MSI2, CXCR1, SLC17A4, CEACAM1, ZFPL1, SPACA3,
PKP2, CDCA3, ATIC, DPP3, ZFYVE1, CNTROB, SH3BGRL3, TBXA2R, SRP14P1, OLFM2, EXTL2, CSPG4, NDUFA7, RPL34-DT, HECTD3, DKK1, NOTUM, NME3, LDLRAD2, KRTAP5-8, NLRP11, OXER1, MEGF6, PRR23B, GSX1,
FBLN2, SLC9B2, SLC35G3, ITGAL, SPRR4, EPB41L4A, FOXC1, APOLD1, PHF12, RIT1, SLC35C1, ARHGDIB, MSLNL, NPY6RP, AGPAT4, CYSRT1, GPR4, SIRPD, NKX2-8, ADIG, UNC93B1, ANKRD34C, IFNAR2, OR10W1, POR,
SFRP1, TCN2, CYYR1, ITGA7, ZNF580, PRKCA, LRMDA, KLHL25, KIR2DL4, RASGRP4, FAM78B, SAMD11, MYO1A, LOC729173, TOR4A, KLF4, PRM2, ACTL10, RNF187, RTP2, WWTR1, SUSD3, HTRA3, ADAM23, HSPB9,
CBARP, RTBDN, NFATC1, MFNG, TRPV2, USF2, RCSD1, UAP1L1, ATP4B, ECSCR, ADGRF5P2, GORASP1, IGF2, HMX1, LOC648987, ADAM7, CDYL, PIGB, ACVRL1, FGD2, EIF3B, HHLA2, LTC4S, DPEP2, AKT1S1,
TTC36, CIB3, TMEM204, APCDD1L, PLPP4, CNR1, TGFB2, SLC4A2, SLC28A1, ZMIZ1, USP18, RHBDF2, LINC01116, PRR21, LOC284600, BTG2, TGM2, TMEM88, TRMT61A, RAB32, DCAF12L2, IAPP, FXYD5, NEU4, SYTL3,
SCN11A, PLCD3, VASP, MAPRE2, PRAM1, TC2N, KCNE1, FOXB1, OR2AG2, TJP3, HOXA7, ICAM1, LMO1, HLA-DRB5, LTBR, CYP4B1, TTLL8, BAZ1A, OTULINL, CLMP, ITGA6, SCARF1, CATIP, CIMAP1B, AGGF1,
MYOZ3, ZFP36L1, SEMA5A, PECAM1, GPHB5, DDX47, PPP2R5E, NCF1C, CLDN5, FAM95B1, PRF1, FIBCD1, MFSD11, HOXB6, HAAO, HOXB3, REEP4, LOC100128843, PNPLA6, ANXA3, TRPM5, POLR3G, DHRS9, ABCC6, PEAR1,
UGT1A9, FAM86B1, C2CD4B, MORC1, DYNC1I2P1, MIR3667HG, DEFB135, TRPC2, TFF1, STRA6, SLC38A5, RPGRIP1, KRTAP19-4, EML4, SCAMP4, LOXL3, FCGR1A, MSH5, C2, ARHGEF17, GAB4, GIMAP6, GZMB, LOC339803, PPP1R27,
ARAP1, HLA-E, NOG, LCE3B, PODXL, FLT4, KRTAP3-1, DUSP1, PPP2CB, HYAL2, CPNE6, DNHD1, DNAJC15, SLC15A3, MCCD1, LOC100131582, HRC, MSI1, PLA2G4F, ACKR4, CD19, EMP1, GIMAP8, ARRDC4, TNNI3,
HSBP1, SKAP2, HMGB4, ERAP2, LOC100294391, SACK1E, PCSK1, PLA2G2D, TREM2, OR2A2, AGPAT4-IT1, CAV2, GGTLC1, YBX3, VAC14, PHKB, FLT3LG, FGF13, OR14A16, LILRA6, CRTAP, KLHDC7A, HLA-J, WASH7P, PCDHB4,
GAL3ST2, GJA8, HOXD11, SUPT20HL1, RIPOR3, TMPRSS6, KMT2C, SLC30A2, KRTAP3-2, DLL1, ICAM4, BRMS1, GGT5, KLHL30, TRIM35, STC2, FAM138F, LAMC3, FOXE1, NFKBIA, SNPH, GJA4, DCAKD, MIEN1, KIF23,
F10, SEMA3C, EVI5L, RECQL, CD34, LRRC72, CLEC9A, HOXA5, NECTIN2, PCED1A, ICAM2, MS4A4A, LY86, HLA-DOA, LOC100289350, LOC439951, OR52B6, TTLL9, CRCT1, RAB3IL1, EIF4EBP1, TESK2, TMEM179, RDH14, POLE2,
ZNHIT2, MOGAT3, ITGAM, FAM215A, TENM4, ANO9, SHD, ADH1C, CD44, RASAL3, GSN, SLC24A3, CES1, CPLX2, CEP85, CYP3A43, MAP3K8, MYL11, FRAS1, PLA2G12B, RBMS1, MVB12A, FLI1, SCIMP, APLNR,
CMTM3, RDH16, FCHSD1, SLC19A1, OR4D2, TIE1, NR4A1, PRRG4, HOXC12, VKORC1, KRTAP19-5, BCAR3, DENND10, PRSS53, PLCD4, NRL, CR1, ALDH3B1, LPAR6, SCTR, OR8B3, PWWP2B, S100A10, DEFB104A, CD33,
HMOX1, HCK, KRTAP5-10, HMG20B, APOBEC3D, ADHFE1, MATN1, OR5F1, SRGN, B3GALT4, CALU, SIGLEC8, C18orf54, AHNAK2, LIN7A, NCR2, PGBDF, OR2H2, PLCD1, ALG12, COX4I2, SLC2A1, WDFY4, KCNG4, TLX1,
KCNQ1, POM121L4P, GLYATL1, LINC00515, PIM3, ERVV-1, NBN, FREY1, SEMA3D, OBP2B, SIGLEC10, TOX3, GGTLC2, PAK4, MYLK, TMEM40, DRG2, TEX264, SLPI, ASPG, TDRD3, TNXB, SLC39A8, SLC22A13, GRHL3,
SHISAL1, FCER2, PSMB11, KNTC1, MYO1F, NES, MRGPRX4, NEAT1, ZNF366, OR10Q1, PARP12, SOCS2, TGFB1, NLRP9, OR2A14, TNFAIP3, ADGRF5, CASKIN2, GCA, CYP4F8, ACTC1, ERG, VARS1, KYNU, VOPP1,
GDPD4, HLA-DPA1, PABPC1, HPS3, OR10A5, GFAP, TMTC3, OR10A4, DGKQ, TBX3, LBR, ERMAP, ZNF324, CTIF, PARVG, ADA2, C16orf90, CABP4, AIRE, TZMP1, VSTM2L, BMP10, LCN12, GLTPD2, ANKRD29,
PRR4, ACOT11, OR5V1, TROAP, DEFB130A, LINC00315, SHC1, EXOC3L1, SPR, CEBPE, LOC646513, RASSF10, INSYN2B, LMOD1, RNASE2CP, LSR, ODAD1, GPC2, MLYCD, DESI1, ATP8B3, CPZ, ZNF598, SRPRA, ARHGEF5,
SERINC4, GIMAP5, TAGAP, GGT3P, FN1, NOSTRIN, PLCB4, ALDH16A1, ZKSCAN5, CLEC17A, CIMIP2C, UNC93B5, TRAF4, ZFAND3, GSS, PLA2G4E, CA5B, KCNJ4, GH2, FUCA2, ABCG2, FSTL3, MDFI, PLEC, HCLS1,
CHPF, PRSS58, ARSI, GLYATL1P4, FBP1, FMOD, CD37, ANKRD50, HLA-DMA, FOXP1, CDK5R2, SPATA25, OR51A7, CLEC3B, PPP1R1A, AK2, RAB3GAP2, OR2B11, CYTL1, SLC35A2, NAPSB, CTSS, MACIR, HLA-F, FLJ32790,
LILRA1, CASP5, HTR3C, PRKCSH, SGPP1, TPPP3, TBX5, TSPAN10, STARD4, DR1, SLCO6A1, GZMA, TMEM87B, IL36A, PKP1, ZBTB47, SLC5A10, SPATA32, GBP4, EVPLL, VASH1, FRAT2, LENG9, SRY, ITIH5,
KCNK6, OPN1SW, ASB12, S1PR3, TFR2, SARS2, PLAT, ARHGAP39, MMP25, NBR2, HOXA3, TPTEP1, SLC6A6, C3AR1, DIPK2B, SLC14A2, HOXB7, NFKB2, LINC01191, VWA7, ABCA1, ANKS1A, ARHGEF1, OR8U9, MUC2,
NXNL1, MYL9, SERPINA1, NPC1L1, ASAH1, GMNC, TLR5, SIK1, FPR1, NEK7, CAPG, RASSF8, SLMAP, ATP2A1, CYP27C1, TXNDC17, OR4F3, TAOK2, ESPL1, TFPI, PTPRD, LST1, GPSM3, IL32, CASP14,
LRRC30, SHPK, CERS1, METTL15, IFI30, SELPLG, LBH, NEU3, TFG, PDZD11, C1orf54, KRT17P5, MEIS2, CSF1, RRAS, PAQR5, CD74, TNFRSF1A, LMO2, HIC1, KRTAP8-1, BCL2L12, POT1, RHBDF1, ARL13B,
RHOB, TMEM234, KATNIP, HLA-C, RDH12, TAPBPL, SLC37A2, GZMH, PRKG1, EZR, EMP3, PAX1, LTBP4, HES1, APOBR, SIGLEC15, PRELID3B, TATDN2, PIK3CG, IL4I1, LSMEM2, SNORC, GALR3, HLA-G, CXCL16,
LBX1, SLC8B1, UBE2A, MRGPRD, OLR1, CSK, OR4P4, GM2A, GLIS3, HIP1R, PTAFR, CTAGE11P, LOC100240735, CCR5, MBD3L3, LHFPL5, PCED1B, TBX6, ALG3, ZNF683, FAM86B3P, MYOD1, YDJC, MMRN2, MICU2,
FTMT, LAPTM5, PLD5, FZD9, LYZL6, TPBG, VLDLR, FAM43A, FMN1, THOC6, GBP3, MYO15B, CBX8, GPAT2, CD58, IRF5, CMKLR2, ADGRA1, LGALS9B, C6orf47, RAMP3, BBC3, IGFALS, INPPL1, NLRC3,
SPI1, MYCT1, CNST, P2RX3, HLA-DQB2, GIMAP1, OR6N2, VAT1, SEC14L4, CD53, GBP5, CD68, SAMD5, WDR1, FFAR4, DLL4, CLEC2B, APLN, GPR37L1, CCL2, NCKAP1, NR0B2, TCEA3, FKBP9P1, CLIC1,
TMEM174, STT3B, CSTB, RAC2, MCL1, SPRING1, CD27, ADAP2, STON1, CENPB, PALD1, DUXA, JPH2, GRIK3, LPO, ZSCAN30, ERN2, KLK2, MIER2, HBBP1, CASP4, TMEM80, SST, PIGM, PLEKHA8,
TXNIP, ENOX1, VAMP8, CEACAM16, FBXO33, FAT1, DNASE1L1, CALHM3, LIX1L, PLEKHA4, CCDC141, LOC344967, PRND, ZMAT4, XAF1, LILRB5, LIMD1, EIF4E2, OR6C74, NECTIN3, TM4SF18, NLRP4, LINC02381, ANO10, OLFML2A,
BHLHE23, OR2M7, CMKLR1, FBN3, HOXA2, GANAB, MAPKAP1, UPK2, RBPJL, ADPRH, MCHR2-AS1, BCL6B, NTN1, LOC401480, SMARCE1, SPNS3, ARID5A, GATA2, LGALS3BP, GDF11, MAP2K7, ZNF217, DEPP1, SLC22A12, SPATA18,
PRICKLE3, TAFA5, DDX52, NANOS1, IRF8, GYG2, SMCO3, CABCOCO1, PSMA4, ATP13A2, PAQR6, HLA-DMB, COBLL1, NRAS, SCD5, CLCN5, PLEK, PLA2G12A, LCE5A, WDR12, STK32B, SPOCK2, BCAM, NOTCH3, CGNL1,
IL1B, CBX2, FBLIM1, SLC1A1, CCL18, PRDM10-DT, TMIGD2, OR3A1, TACR2, TMC4, CLDN19, FKBP10, SWAP70, SHANK2-AS3, AFDN-DT, TMEM278, TNFRSF10C, FOXL1, AOC1, LDHB, SLC7A6, GLB1, LGI4, SAPCD1, RAB18,
PFN1, SYDE1, FAM225A, ASB18, LINC01144, DENND4B, ZBTB11-AS1, MANEAL, GBP2, SNAI1, EMP2, RAVER1, CILP2, OXLD1, C10orf53, BDNF, HEG1, CMIP, CLEC14A, PPBPP1, DNAAF8, PDRG1, LYPD1, CHST14, FCGRT,
LMF2, NAGLU, ARHGAP17, RRP1B, PGF, RGS5, LYZL1, ADAT3, ZC3H3, CACNA2D1, LPAR5, HK2, ABI3, TEKT4, TBX10, IHH, ZNHIT1, ANO7, CRHR2, SNX22, TLR7, LCE2A, MUC3A, SDC3, INTS12,
DOCK6, OR8B8, STAG3, TEKTL1, LRP1, AOAH, HLA-DRB1, SSTR4, IGKV1D-8, LOC441455, AQP6, UBALD2, HAVCR2, LOC338667, KCNH6, HDGF, EMILIN2, STAB1, EMC6, SPPL2C, SMAD6, GMPR, MPPE1, ANG, EPB42,
TSACC, INHBC, ENPP1, TMEM150A, NOL6, SLC46A1, BLNK, KLF8, MAJIN, MYO3A, KRT71, KRTAP2-1, TNFSF10, SPART-AS1, CFAP221, RGMA, MARVELD2, NEUROG1, SIGLEC11, CENPQ, MAS1L, RGS1, BAX, OR10H5, C1orf226,
ACSM2B, EDA, OR4K2, APOL3, CYBA, IL6, PPP4C, SCAMP2, NELFE, LBX2-AS1, GABRP, CYSTM1, FAM178B, GCM1, ARMC6, DAZAP2, SQOR, LOC148709, OR7A10, CCL22, LCN9, TAS2R50, CXCR4, NSMCE1, OR1D5,
VWF, NRBP2, FHAD1, SEZ6L, ACE, EPAS1, DPYS, GNAI2, RABGGTA, TMEM45A, TRIOBP, SPOUT1, HLA-L, C8orf33, WASHC3, CRYBA2, CYTH4, PTHLH, SRARP, MXD3, C14orf93, KDELR1, CX3CR1, PIGT, ELF4,
CAGE1, CCDC78, TUBA3D, FOXS1, VWA2, LOC100132062, MON1B, CFL1, KRTAP12-1, RHCE, GHRHR, RPP25, SRPK3, ARHGEF37, CDC20, FYCO1, COL4A2, MEX3D, CGB2, VPS18, RALA, MIEF1, FAM90A27P, BATF2, MUC4,
CD84, VCF1, TEX15, MRPL45P2, CD109, ONECUT1, GINS4, EMCN, CUEDC1, DHX37, GTF2IRD1, ACP4, LGALS14, FITM2, UBA7, DNAAF3
